Organism: Homo sapiens
Source: Enrichr library Elsevier Pathway Collection
Set type: genes taking part in a curated pathway
Resource: http://www.transgene.ru/disease-pathways/

Genes (16):
- STS (steroid sulfatase)
- CTNNB1 (catenin beta 1)
- TGFB2 (transforming growth factor beta 2)
- SRD5A1 (steroid 5 alpha-reductase 1)
- SRD5A2 (steroid 5 alpha-reductase 2)
- NTF4 (neurotrophin 4)
- TGFB1I1 (transforming growth factor beta 1 induced transcript 1)
- AR (androgen receptor)
- CYP19A1 (cytochrome P450 family 19 subfamily A member 1)
- WNT3A (Wnt family member 3A)
- DCLRE1C (DNA cross-link repair 1C)
- VEGFA (vascular endothelial growth factor A)
- CYP17A1 (cytochrome P450 family 17 subfamily A member 1)
- TGFB1 (transforming growth factor beta 1)
- HR (HR lysine demethylase and nuclear receptor corepressor)
- PRL (prolactin)

Set: Proteins Involved in Androgenetic Alopecia
